# SSTR1

Organism: Homo sapiens
Source: Harmonizome dataset Pathway Commons Protein-Protein Interactions
Set type: interacting protein
Association: protein-protein associations from low-throughput or high-throughput protein-protein interaction data
Measurement: association by data aggregation

somatostatin receptor 1. Somatostatins are peptide hormones that regulate diverse cellular functions such as neurotransmission, cell proliferation, and endocrine signaling as well as inhibiting the release of many hormones and other secretory proteins. Somatostatin has two active forms of 14 and 28 amino acids. The biological effects of somatostatins are mediated by a family of G-protein coupled somatostatin receptors that are expressed in a tissue-specific manner. The protein encoded by this gene is a member of the superfamily of somatostatin receptors having seven transmembrane segments. Somatostatin receptors form homodimers and heterodimers with other members of the superfamily as well as with other G-protein coupled receptors and receptor tyrosine kinases. This somatostatin receptor has greater affinity for somatostatin-14 than -28. [provided by RefSeq, Jul 2012] (NCBI Entrez Gene Database, 6751)

Genes (14):
SSTR5, SNTA1, GRK3, GRK4, HNF1A, GRK2, GRK6, PRMT5, GRK5, GRK7, SST, GRK1, HNF4A, CORT

Link: http://www.ncbi.nlm.nih.gov/gene/6751
